GO term: establishment of centrosome localization
Species: Gallus gallus
Database: Gene Ontology annotations
Description: The directed movement of the centrosome to a specific location.
Identifier: GO:0051660
Synonyms: centrosome positioning; establishment of centrosome localisation
Parent terms: is a centrosome localization; is a establishment of localization in cell; is a establishment of organelle localization
Aspect: biological process
Evidence codes: IBA biological aspect of ancestor; IEA electronic annotation

Genes annotated directly (3):
- DLG1 (discs large MAGUK scaffold protein 1): involved in, IEA
- CEP83 (centrosomal protein 83): involved in, IBA
- EZR (ezrin): involved in, IEA
